Disease: infantile myofibromatosis
Species: Mus musculus
Database: Alliance of Genome Resources disease annotations
Description: A connective tissue benign neoplasm that is characterized by the development of benign tumors in the skin, striated muscles, bones, and in exceptional cases, visceral organs.
Identifier: DOID:0080109
Synonyms: CGF; congenital generalized fibromatosis; juvenile myofibromatosis
Parent terms: is a connective tissue benign neoplasm; is a Myofibromatosis
Child terms with annotated genes: infantile myofibromatosis 1 (1); infantile myofibromatosis 2 (1)
Evidence codes: TAS traceable author statement

Associated genes (1):
- Pdgfrb (platelet derived growth factor receptor, beta polypeptide): implicated, TAS (Pdgfrb<b2b2903Clo>)

Further genes annotated to more specific terms (1):
Notch3
